Organism: Homo sapiens
Source: Rat Genome Database disease ontology annotations
Evidence codes: IAGP association of genotype and phenotype

Genes annotated directly (1):
- SLC24A4 (solute carrier family 24 member 4): IAGP from ClinVar; IAGP from OMIM

Disease: Skin/Hair/Eye Pigmentation, Variation In, 6
Identifier: DOID:9004829
Synonyms: SHEP6; Skin-Hair-Eye Pigmentation 6, Blond-Brown Hair; Skin-Hair-Eye Pigmentation 6, Blue-Green Eyes
Parent terms: is a pigmentation disease; is a Skin Abnormalities
